Chaenocephalus aceratus: curated Gene Ontology annotations
Source: UniProt-GOA
Evidence codes: ISS sequence or structural similarity

L-glutamine metabolic process (biological process, GO:0006541)
- glud1 (Glutamate dehydrogenase, mitochondrial): involved in, ISS

cellular response to hypoxia (biological process, GO:0071456)
- ngb (Neuroglobin): involved in, ISS

tricarboxylic acid metabolic process (biological process, GO:0072350)
- glud1: involved in, ISS

GDP-dissociation inhibitor activity (molecular function, GO:0005092)
- ngb: enables, ISS

L-glutamate dehydrogenase [NAD(P)+] activity (molecular function, GO:0004353)
- glud1: enables, ISS

L-lactate dehydrogenase (NAD+) activity (molecular function, GO:0004459)
- ldha (L-lactate dehydrogenase A chain): enables, ISS

nitrite reductase activity (molecular function, GO:0098809)
- ngb: enables, ISS

oxygen binding (molecular function, GO:0019825)
- ngb: enables, ISS

cytoskeleton (cellular component, GO:0005856)
- A0A088B261 (Beta-actin): located in, ISS

dense body (cellular component, GO:0097433)
- A0A088B261: located in, ISS

focal adhesion (cellular component, GO:0005925)
- A0A088B261: located in, ISS

mitochondrial matrix (cellular component, GO:0005759)
- ngb: located in, ISS

plasma membrane (cellular component, GO:0005886)
- A0A088B261: located in, ISS
